Organism: Homo sapiens
Source: Harmonizome dataset GO Molecular Function Annotations 2025
Set type: molecular function
Association: gene-molecular function associations from curated gene annotations
Measurement: association by literature curation

Genes (91):
ABL1, ADPGK, AGK, AKT1, BCKDK, CAMK2A, CCL3, CDC7, CDK1, CDK5, CDK5R1, CDK9, CDKL5, CERKL, CHKA, CHKB, CKB, CKM, CKMT1A, CKMT2, COASY, COQ8A, CSNK2A2, DCAKD, DGKA,
DGKE, DGKZ, DOLK, EIF2AK2, EPHA4, ETNK1, ETNK2, FCSK, FN3K, FN3KRP, GK, GK2, GK3, GK5, GLYCTK, GSK3B, HYKK, IDNK, IRAK1, IRAK4, LRRK2, LYN, MAP4K4, MAPK15, MASTL,
MVK, NADK, NADK2, NAGK, NEK1, NMRK1, NMRK2, PANK1, PANK2, PANK3, PANK4, PAPSS1, PAPSS2, PDXK, PGK1, PGK2, PGM2L1, PINK1, PKMYT1, PKN2, PMVK, POMK, PRKD1, PRKD3, PSTK,
RFK, SCYL3, SEPHS1, SEPHS2, SHPK, SPHK1, SPHK2, STK39, SYK, TAF1, TAOK1, TKFC, TRIB3, TRRAP, UPRT, VRK1

Set: kinase activity
Catalysis of the transfer of a phosphate group, usually from ATP, to a substrate molecule. (Gene Ontology, GO_0016301)
Link: http://amigo.geneontology.org/amigo/term/GO:0016301
